Organism: Danio rerio
Source: Alliance of Genome Resources disease annotations
Evidence codes: IEA electronic annotation

Associated genes (47):
- ace (angiotensin I converting enzyme (peptidyl-dipeptidase A) 1): implicated via orthology, IEA based on ACE (Hsa)
- ccl35.2 (chemokine (C-C motif) ligand 35, duplicate 2): implicated via orthology, IEA based on Ccl2 (Rno)
- ccl38.1 (chemokine (C-C motif) ligand 38, duplicate 1): implicated via orthology, IEA based on Ccl2 (Rno)
- ccl38.6 (chemokine (C-C motif) ligand 38, duplicate 6): implicated via orthology, IEA based on Ccl2 (Rno)
- cd28 (CD28 molecule): marker via orthology, IEA based on CD28 (Hsa)
- cd40lg (CD40 ligand): marker via orthology, IEA based on CD40LG (Hsa)
- cxcl12a (C-X-C motif chemokine ligand 12a): implicated via orthology, IEA based on CXCL12 (Hsa)
- cxcl12b (C-X-C motif chemokine ligand 12b): implicated via orthology, IEA based on CXCL12 (Hsa)
- epoa (erythropoietin a): implicated via orthology, IEA based on EPO (Hsa)
- epob (erythropoietin b): implicated via orthology, IEA based on EPO (Hsa)
- f3a (coagulation factor III, tissue factor a): marker via orthology, IEA based on F3 (Hsa)
- f3b (coagulation factor III, tissue factor b): marker via orthology, IEA based on F3 (Hsa)
- fas (Fas cell surface death receptor): marker via orthology, IEA based on FAS (Hsa)
- faslg (Fas ligand (TNF superfamily, member 6)): marker via orthology, IEA based on FASLG (Hsa)
- gch1 (GTP cyclohydrolase 1): implicated via orthology, IEA based on GCH1 (Hsa)
- gch2 (GTP cyclohydrolase 2): implicated via orthology, IEA based on GCH1 (Hsa)
- gpx1a (glutathione peroxidase 1a): marker via orthology, IEA based on GPX1 (Hsa)
- gpx1b (glutathione peroxidase 1b): marker via orthology, IEA based on GPX1 (Hsa)
- gsr (glutathione-disulfide reductase): marker via orthology, IEA based on GSR (Hsa)
- icam3 (intercellular adhesion molecule 3): implicated via orthology, IEA based on Icam1 (Rno)
- igfbp1a (insulin like growth factor binding protein 1a): implicated via orthology, IEA based on IGFBP1 (Hsa)
- igfbp1b (insulin like growth factor binding protein 1b): implicated via orthology, IEA based on IGFBP1 (Hsa)
- il1fma (interleukin-1 family member A): implicated via orthology, IEA based on IL1RN (Hsa)
- itgam.2 (integrin, alpha M (complement component 3 receptor 3 subunit), tandem duplicate 2): marker via orthology, IEA based on ITGAM (Hsa)
- mhc2d8.45b1 (major histocompatibility complex class II d8.45b1): implicated via orthology, IEA based on HLA-DRB1 (Hsa)
- mhc2dab (major histocompatibility complex class II DAB gene): implicated via orthology, IEA based on HLA-DRB1 (Hsa)
- mhc2dbb (major histocompatibility complex class II DBB gene): implicated via orthology, IEA based on HLA-DRB1 (Hsa)
- mhc2dcb (major histocompatibility complex class II DCB gene): implicated via orthology, IEA based on HLA-DRB1 (Hsa)
- mhc2dgb (major histocompatibility complex class II DGB gene): implicated via orthology, IEA based on HLA-DRB1 (Hsa)
- mmp14a (matrix metallopeptidase 14a (membrane-inserted)): marker via orthology, IEA based on MMP14 (Hsa)
- mmp14b (matrix metallopeptidase 14b (membrane-inserted)): marker via orthology, IEA based on MMP14 (Hsa)
- nos2a (nitric oxide synthase 2a, inducible): implicated via orthology, IEA based on Nos2 (Rno)
- nos2b (nitric oxide synthase 2b, inducible): implicated via orthology, IEA based on Nos2 (Rno)
- plat (plasminogen activator, tissue): implicated via orthology, IEA based on PLAT (Hsa)
- pon1 (paraoxonase 1): implicated via orthology, IEA based on PON1 (Hsa)
- ptk2ba (protein tyrosine kinase 2 beta, a): implicated via orthology, IEA based on Ptk2b (Rno)
- ptk2bb (protein tyrosine kinase 2 beta, b): implicated via orthology, IEA based on Ptk2b (Rno)
- rbp4 (retinol binding protein 4, plasma): marker via orthology, IEA based on RBP4 (Hsa)
- serpine1 (serpin peptidase inhibitor, clade E (nexin, plasminogen activator inhibitor type 1), member 1): implicated via orthology, IEA based on SERPINE1 (Hsa)
- si:ch73-208g10.1 (si:ch73-208g10.1): implicated via orthology, IEA based on Icam1 (Rno)
- sod1 (superoxide dismutase 1, soluble): marker via orthology, IEA based on SOD1 (Hsa)
- sod2 (superoxide dismutase 2, mitochondrial): implicated via orthology, IEA based on SOD2 (Hsa)
- sparc (secreted protein, acidic, cysteine-rich (osteonectin)): marker via orthology, IEA based on Sparc (Rno)
- tnfa (tumor necrosis factor a (TNF superfamily, member 2)): implicated via orthology, IEA based on TNF (Hsa)
- tnfb (tumor necrosis factor b (TNF superfamily, member 2)): implicated via orthology, IEA based on TNF (Hsa)
- vegfaa (vascular endothelial growth factor Aa): implicated via orthology, IEA based on VEGFA (Hsa) | marker via orthology, IEA based on Vegfa (Rno)
- vegfab (vascular endothelial growth factor Ab): marker via orthology, IEA based on Vegfa (Rno) | implicated via orthology, IEA based on VEGFA (Hsa)

Further genes annotated to more specific terms (194):
ace2, acp1, adipoqa, adipoqb, adma, admb, adrb3a, adrb3b, agt, akr1b1.1, akr1b1.2, akt1, aldh3b1, angpt1, angpt2a, aoc2, apcs, apoa4a, apoa4b.1, apoa4b.2, apoa4b.3, apoba, apobb.1, apobb.2, apoea,
apoeb, atg7, bcor, bdnf, becn1, bfb, cald1a, cald1b, calua, calub, casp3a, casp3b, casp9, cat, ccl35.1, ccn1, ccn2a, cd59a, cdkal1, cfb, cfbl, cfh, cfhl1, cfhl2, cldn1,
clu, col5a2a, col5a2b, col6a3, coro1ca, coro1cb, crp3, crp4, crp5, crp6, crp7, cyba, dll4, edn1, egfra, egfrb, elna, elnb, elovl4a, elovl4b, eng, enpp2, enpp2l, ep300a, ep300b,
f13a1a.1, f13a1b, f7, f7i, fgf2, flt1, fuca1.1, fuca1.2, gapdh, gc, ggt1a, ggt1b, gh1, glo1, glula, glulb, gstm.1, gstm.2, gstt1a, gstt1b, hgfa, hgfb, hif1aa, hif1ab, hrasa,
hrasb, igf1, igf1ra, igf1rb, il10, il1b, il6, il6r, ins, insb, insra, insrb, itga2.2, itga2.3, itga4, itgb3a, itgb3b, kdm1a, keap1b, lnc.veal2, lta, ly97.2, ly97.3, map3k8, mespba,
mespbb, mfn2, mhc1uba, mhc1uma, mhc1zba, mhc1zca, mhc1zda, mhc1zea, mhc1zfa, mhc1zja, mmp2, mmp9, mthfr, mysm1, nfe2l2a, ngfa, ngfb, nos1, nppa, nr3c1, ntd5, nutf2, oclna, oclnb, pdgfba,
pdgfbb, pdgfrb, pdx1, pgfa, pik3cg, plk4, pparg, ppargc1a, ptena, ptenb, ptpn1, rnasel2, rnasel3, robo1, serpina1, serpina1l, serpinf1, sgf29, si:ch73-236c18.3, si:ch73-59p9.2, si:dkey-222h21.12, slit2, smtla, smtlb, sod3a,
sod3b, srsf6a, srsf6b, thbs1a, timm44, tlr4ba, uts2a, uts2b, vcam1a, vcam1b, vdra, vdrb, vps26a, vtna, vtnb, vwf, wfs1a, wfs1b, xrcc1

Disease: diabetic angiopathy
A peripheral vascular disease that is characterized by narrowing of the arteries as a complication arising from chronic diabetes.
Identifier: DOID:11713
Synonyms: diabetic angiopathies; diabetic microangiopathies; Diabetic Microangiopathy; diabetic peripheral angiopathy; diabetic vascular complication; diabetic vascular complications
Parent terms: is a peripheral vascular disease; is a Diabetes Complications; is a type 2 diabetes mellitus
Child terms with annotated genes: diabetic retinopathy (219)
